# zonula adherens

Organism: Homo sapiens
Source: Gene Ontology annotations
Aspect: cellular component
Evidence codes: IBA biological aspect of ancestor; IDA direct assay; IEA electronic annotation; ISS sequence or structural similarity; TAS traceable author statement

A cell-cell adherens junction which forms a continuous belt near the apex of epithelial cells.

Genes annotated directly (8):
- SORBS1 (sorbin and SH3 domain containing 1): located in, TAS PMID:10085297
- KIFC3 (kinesin family member C3): located in, IDA PMID:19041755
- CAMSAP3 (calmodulin regulated spectrin associated protein family member 3): located in, IDA PMID:19041755
- VCL (vinculin): located in, ISS
- NECTIN2 (nectin cell adhesion molecule 2): located in, IEA; ISS PMID:10225955
- CTNNA1 (catenin alpha 1): located in, IEA
- JUP (junction plakoglobin): located in, ISS
- PLEKHA7 (pleckstrin homology domain containing A7): is active in, IBA | located in, IDA PMID:19041755

Identifier: GO:0005915
Synonyms: adhesion belt; belt desmosome; intermediate junction; zonula adhaerens
Parent terms: is a adherens junction; part of apical junction complex
